respiratory electron transport chain
Arabidopsis thaliana, Gene Ontology annotations

A process in which a series of electron carriers operate together to transfer electrons from donors such as NADH and FADH2 to any of several different terminal electron acceptors to generate a transmembrane electrochemical gradient.

Identifier: GO:0022904
Synonyms: electron transfer
Parent terms: is a electron transport chain; part of cellular respiration
Child terms with annotated genes: chlororespiration (1); aerobic electron transport chain (46); ATP synthesis coupled electron transport (58)
Aspect: biological process
Evidence codes: IBA biological aspect of ancestor; IEA electronic annotation

Genes annotated directly (1):
- AT5G52840 (NADH-ubiquinone oxidoreductase-like protein): involved in, IEA; IBA

Genes annotated directly: involved in, IEA (11):
petB, COX3, AT4G28005, AT3G44190, At2g07718, AT5G22140, AT2G07687, ETFQO, AT2G07727, MT-CYB, AT2G07718

Genes annotated directly: involved in, IBA (8):
AT2G07689, cox1, SDH2-1, ndhB, SDH2-2, SDH2-3, ND2, FRO1

Further genes annotated to more specific terms (51):
AT1G14450, AT1G15120, AT1G16700, AT1G52710, AT1G76200, AT1G79010, AT1G80230, AT2G01090, AT2G02510, AT2G07695, At2g07695, AT3G03070, AT3G06310, AT3G07480, AT3G10860, AT3G15640, AT3G27240, AT3G52730, AT4G02580, AT4G32470, AT4G37830, AT5G05370, AT5G13430, AT5G13440, AT5G18800,
AT5G25450, AT5G40810, CI51, CIB22, cox2, CYTC-1, CYTC-2, EMB1467, MTACP-1, mtACP2, nad4, nad4L, nad7, ND5, NDC1, ndhD, ndhE, ndhF, PIFI, PPR40, SDH1-1, SDH1-2, SDH3-1, SDH3-2, SDH4,
SDHAF2
